Organism: Homo sapiens
Source: Harmonizome dataset GO Biological Process Annotations 2015
Set type: biological process

Genes (115):
- TAF7 (TATA-box binding protein associated factor 7)
- GTF2A2 (general transcription factor IIA subunit 2)
- H1-4 (H1.4 linker histone, cluster member)
- CDC45 (cell division cycle 45)
- RBBP4 (RB binding protein 4, chromatin remodeling factor)
- RAD51 (RAD51 recombinase)
- TSPY8 (testis specific protein Y-linked 8)
- DAXX (death domain associated protein)
- HJURP (Holliday junction recognition protein)
- NAP1L3 (nucleosome assembly protein 1 like 3)
- H2BC3 (H2B clustered histone 3)
- CENPU (centromere protein U)
- H1-10 (H1.10 linker histone)
- TSPY4 (testis specific protein Y-linked 4)
- MACROH2A1 (macroH2A.1 histone)
- KNL1 (kinetochore scaffold 1)
- SETSIP (SET like protein)
- H2BC13 (H2B clustered histone 13)
- H2BC11 (H2B clustered histone 11)
- CENPM (centromere protein M)
- OIP5 (Opa interacting protein 5)
- BRD2 (bromodomain containing 2)
- H2BC15 (H2B clustered histone 15)
- CENPL (centromere protein L)
- NAP1L2 (nucleosome assembly protein 1 like 2)
- HEY2 (hes related family bHLH transcription factor with YRPW motif 2)
- SHPRH (SNF2 histone linker PHD RING helicase)
- TSPY2 (testis specific protein Y-linked 2)
- H2AX (H2A.X variant histone)
- KAT6B (lysine acetyltransferase 6B)
- CENPQ (centromere protein Q)
- RBBP7 (RB binding protein 7, chromatin remodeling factor)
- SART3 (spliceosome associated factor 3, U4/U6 recycling protein)
- H2BC26 (H2B clustered histone 26)
- H2BC1 (H2B clustered histone 1)
- CHAF1B (chromatin assembly factor 1 subunit B)
- CENPP (centromere protein P)
- TAF1B (TATA-box binding protein associated factor, RNA polymerase I subunit B)
- CENPN (centromere protein N)
- H2BC17 (H2B clustered histone 17)
- H2BC9 (H2B clustered histone 9)
- CENPC (centromere protein C)
- HP1BP3 (heterochromatin protein 1 binding protein 3)
- DACH1 (dachshund family transcription factor 1)
- H2BC14 (H2B clustered histone 14)
- NAP1L5 (nucleosome assembly protein 1 like 5)
- H1-0 (H1.0 linker histone)
- H1-2 (H1.2 linker histone, cluster member)
- TSPYL2 (TSPY like 2)
- NAA60 (N-alpha-acetyltransferase 60, NatF catalytic subunit)
- PIAS1 (protein inhibitor of activated STAT 1)
- RPA2 (replication protein A2)
- MIS18BP1 (MIS18 binding protein 1)
- SMARCA5 (SNF2 related chromatin remodeling ATPase 5)
- H1-8 (H1.8 linker histone)
- H2BC21 (H2B clustered histone 21)
- CENPH (centromere protein H)
- HIRA (histone cell cycle regulator)
- H1-1 (H1.1 linker histone, cluster member)
- RPA3 (replication protein A3)
- TSPYL1 (TSPY like 1)
- H2BC12 (H2B clustered histone 12)
- NAP1L1 (nucleosome assembly protein 1 like 1)
- CENPK (centromere protein K)
- ASF1B (anti-silencing function 1B histone chaperone)
- RAD52 (RAD52 DNA repair protein)
- UBN1 (ubinuclein 1)
- SOX9 (SRY-box transcription factor 9)
- KAT6A (lysine acetyltransferase 6A)
- TSPYL4 (TSPY like 4)
- NASP (nuclear autoantigenic sperm protein)
- ATRX (ATRX chromatin remodeler)
- TAF7L (TATA-box binding protein associated factor 7 like)
- H1-6 (H1.6 linker histone, cluster member)
- HMGB2 (high mobility group box 2)
- RUVBL1 (RuvB like AAA ATPase 1)
- CENPW (centromere protein W)
- TSPYL5 (TSPY like 5)
- POLR1E (RNA polymerase I subunit E)
- HAT1 (histone acetyltransferase 1)
- CHAF1A (chromatin assembly factor 1 subunit A)
- TCF4 (transcription factor 4)
- MCM2 (minichromosome maintenance complex component 2)
- IPO4 (importin 4)
- H2BC5 (H2B clustered histone 5)
- RSF1 (remodeling and spacing factor 1)
- H1-3 (H1.3 linker histone, cluster member)
- SOX12 (SRY-box transcription factor 12)
- H2BW1 (H2B.W histone 1)
- CENPO (centromere protein O)
- H3-4 (H3.4 histone, cluster member)
- H2BW2 (H2B.W histone 2)
- TSPYL6 (TSPY like 6)
- SMYD3 (SET and MYND domain containing 3)
- TAF1 (TATA-box binding protein associated factor 1)
- RPA1 (replication protein A1)
- H1-5 (H1.5 linker histone, cluster member)
- NAP1L4 (nucleosome assembly protein 1 like 4)
- PADI4 (peptidyl arginine deiminase 4)
- H2AB1 (H2A.B variant histone 1)
- CENPA (centromere protein A)
- CENPI (centromere protein I)
- ASF1A (anti-silencing function 1A histone chaperone)
- GTF2H5 (general transcription factor IIH subunit 5)
- CENPV (centromere protein V)
- NPM1 (nucleophosmin 1)
- ANP32B (acidic nuclear phosphoprotein 32 family member B)
- H2BC18 (H2B clustered histone 18)
- ITGB3BP (integrin subunit beta 3 binding protein)
- CENPT (centromere protein T)
- STRA13
- MIS18A (MIS18 kinetochore protein A)
- SET (SET nuclear proto-oncogene)
- CABIN1 (calcineurin binding protein 1)
- MACROH2A2 (macroH2A.2 histone)

Gene set: protein-dna complex assembly
The aggregation, arrangement and bonding together of proteins and DNA molecules to form a protein-DNA complex. (Gene Ontology, GO_0065004)
Link: http://amigo.geneontology.org/amigo/term/GO:0065004
